RFX5 (regulatory factor X5)
Homo sapiens, ChEA3, GTEx co-expression library

Content: the 300 genes whose expression follows the factor's most closely across GTEx samples

Co-expressed genes (300):
SEPTIN6, PAX5, STAP1, POU2AF1, WDFY4, LINC00996, ENTPD1, P2RY10, CD79A, HLA-DOA, LINC01215, SLAMF7, TNFRSF13B, TNFRSF13C, ZC3H12D, TRAF1, TLR10, IKZF3, BTLA, CLEC17A, MAP4K1, CLECL1, FCRLA, MCOLN2, HLA-DQA1,
MS4A1, POU2F2, OAS2, SLAMF1, SPN, TLR7, CD48, CCR6, IL21R, PNOC, NUP210, HLA-DRA, IRF4, TMEM156, LPXN, EBI3, CLEC2D, FCER2, SPIB, SP140, IFIH1, IRF8, BFSP2, CD70, CD27,
CD80, FCRL5, SCIMP, SEPTIN9, TCL1A, PLCG2, XXYLT1-AS2, BCAS4, SLAMF6, TMSB4X, MIR155HG, LY75, RHOH, CD40, TNFRSF17, TNF, CIITA, CD74, P2RY8, HLA-DPA1, PIF1, BTK, CNR2, GPR174, MIR3142HG,
FCMR, PIM2, NFKBIE, SAILR, ITGA4, IRF5, APOBEC3G, SIT1, CCR7, DOCK2, PARP15, LINC00426, SLFN13, LINC01684, BLK, GPR15, APOBEC3F, HLA-DMB, EIF2AK2, APOBEC3D, ZNF878, FAM30A, NCKAP1L, CD226, EAF2,
LTA, CD79B, LINC01480, CD19, APOBEC3C, HLA-DOB, PLEKHG7, IFNG-AS1, LINC01307, APOBEC3H, SAMD9L, CD52, MIR5195, TMEM131L, HLA-DQB1, FNBP1, IL23R, TNFRSF8, GLYATL1B, STAT1, CD180, IL9R, NAPSB, IRAG2, PSME1,
ITGB7, GRAP, CLNK, DLGAP4-AS1, LILRB1, ANKRD44, MCM3, CR2, PSMB9, LINC02539, LINC00158, GPR55, BTN2A2, ADGRG5, TLK1, LGALS14, MYO1G, PFN1, TNFSF11, BLNK, TNFSF9, MOB1A, HLA-DPB2, SCARNA9, DOCK8,
PIK3CD-AS2, CD22, PARP14, TTC24, RFX3-DT, HLA-DPB1, ADPRH, IFI44L, ADAR, CSTF3-DT, DNMT3A, PSME2, MCM2, EED, TRIM22, MCM5, IFNA2, TMC8, CD84, NLRC3, CARD11, FAM111B, MIR3681HG, NRROS, GNGT2,
MX1, RUFY4, LINC01056, NFKB2, CCR8, SEMA7A, ZNF318, DEXI, OAS3, TSPOAP1-AS1, BIRC3, LINC01694, MITD1, AICDA, LAX1, SNX25, NBN, MYBL2, ANXA6, GVINP1, LINC01749, MIXL1, EML2-AS1, CCDC26, SASH3,
PTPN6, EPSTI1, RNASEH2B, CCND2, HMGN4, TTF2, VOPP1, CERKL, TRAF3, RUMY4, NCAPD2, HMHB1, LY86, CXCR3, ATAD5, RNF213, STK4, CD86, PRAMENP, ZCCHC7, HVCN1, LINC00926, TNFAIP8, HSH2D, LRP8-DT,
HLA-DRB1, SIDT1, SUZ12, RNGTT, NCOA3, LINC01732, POLA2, PTPN22, NIN, ZGRF1, FCRL4, GPR183, LINC01058, PLEKHA2, HLA-DMA, RFC3, SKAP1, ACTB, NEUROG2, GRB2, FAM215A, PHF19, BFSP2-AS1, TSPAN33, M6PR,
RUMY2, LINC01675, BORA, HLA-F, PTPRCAP, SLFN12L, OR2G6, WDR76, IL4I1, PLEK, RRM2, LINC01781, CD38, COL19A1, BTN3A2, OR6S1, TGIF2, PARP1, OR2T3, IL2RA, USP48, MKI67, IFI35, MAP4K2, VASH2,
CD37, FLVCR1-DT, CENPM, DRAM2, RUNX3, SP100, DUSP2, TMEM277P, RGS10, NUSAP1, ZNF625, BATF, LINC01934, OSTN-AS1, HMSD, PCNA, UBE2J1, PIK3CD, RTP4, AP1S3, WIPF1, BMF, HMX3, CCNI2, TEX9
